Organism: Homo sapiens
Source: DSigDB
Evidence: PubChem bioassay activity

Targets (3):
- NFE2L2 (NFE2 like bZIP transcription factor 2): Potency 12.9953 uM
- HCRTR1 (hypocretin receptor 1)
- TDP1 (tyrosyl-DNA phosphodiesterase 1): Potency 0.0366 uM; Potency 0.1458 uM

Compound: Tretazicar
